Organism: Homo sapiens
Source: Enrichr library ARCHS4 Tissues
Set type: genes most highly and specifically expressed in a cell line or tissue across uniformly processed public RNA-seq samples
Resource: http://amp.pharm.mssm.edu/archs4

Genes (2316):
POU3F2, LRP1B, NEK4P2, CXADR, BCL7A, CLEC4C, RBFOX1, DISP2, LRRTM2, NNAT, TTC16, FBXO48, ARL17B, PAPOLG, RPL29P25, ST8SIA6, ERC1, DPP10, CNN3, SRSF3, ERN2, GRM1, KLHL32, ZNF135, CCDC14,
PRDM8, MSI1, ZNF37BP, SPIRE1, EPHA5, SPATA31C1, TTLL7, CYLC2, ANKRD30B, TUBBP1, LRRC74B, ZNF37A, CACUL1, TAF1L, FAT4, SUCLA2P3, KCNK3, TMEM40, MCMDC2, FAM153B, IGFBPL1, PSMB5, XPNPEP3, C9orf72, KCNE4,
BLACE, DLL3, SRD5A1, ZNF573, MDS2, GBP4, NUGGC, ACER1, PSMA3, ZNF765, PAK3, TMEM105, RTN3, SHPRH, MOSPD2, FCAR, AMER2, ANKRD20A1, CCDC30, SNRPD1, CHST6, TMSB15A, NRN1, HINFP, AK3P3,
SLIRP, TMEM68, HES6, KIFAP3, ELN, ANKRD36C, DPYSL5, NEUROD6, GJD2, CFTR, SACK1F, FAM25EP, LDHAL6CP, EPN2, ZNF559, PCLAF, FLCN, YWHAG, STK31, CBX3, SPECC1, CRIP2, NRG4, ABCA9, COLEC12,
FUBP1, NDE1P2, ZFP14, KIF21B, RAD51C, AFF3, POGZ, ADAMTS7P4, DMTF1, RSPH14, SPTLC3, NASP, UBAP2, DDX25, FBXL18, ZNF280B, UNC5D, FRMD4B, NIBAN1, NANOG, ABCA6, CAMKV, NTM, DDX5, HLTF,
ZNF529, DPYSL3, TRIM7, CRMP1, KHDRBS2, HNRNPR, TUBB, PRXL2A, INTS6, PIANP, ZFP82, TAS2R12P, ZNF660, BMPR2, GPR155, ZNF605, ZNF292, OR7D2, SIM2, TNFRSF9, UBA6, PIGR, TFAP4, MTHFD2P1, ZNF716,
HNRNPH1, AP1B1P1, ACAT2, RDH8, LIX1, LAMA4, ZNF630, SYCP1, DDHD1, ZNF347, KDM5B, TCTN2, TCEAL2, FER, MARK1, UBE2Q2P2, DRAXIN, MYO15A, CABP4, HECW1, PRDM7, LCORL, PPP1R42, CCDC160, SUMF1,
MYLK3, SNCAIP, VRK1, ZC3H12D, SKA2, P3H1, SERF1A, ERVW-1, MEX3A, ADAMTS4, BMPR1A, CCL22, NIBAN3, EPPIN, ARMC8P1, GSTO2, KRT17P5, ZNF383, ZNF843, CYB5R5, CKB, ZNF844, RNF223, DBT, ZNF570,
INA, CACNB3, ZNF286A, PABIR3, NRXN1, NCAM1, TRIM59, CRX, YWHAZ, MKRN9P, CNDP1, NOVA1, ZNF66, GPR83, A2ML1, LRRC7, ATP6V1G1P7, MRPS17P1, DNAJC16, H3P6, EPB41L3, ZNF568, USP15, ZNF621, KLF8,
ERC2, PGM3, PLA2G4C, SRGAP3, ZSWIM1, ZBTB18, TUBB2BP1, FGFR2, RFX4, CCDC150, LNPK, TSPYL3, CENPF, GSDMB, SMYD4, CCDC66, HERC2P5, KCNMB1, LYL1, MTPAP, SUMO2, NCAM2, RSPRY1, KIAA1549, DAOA,
MID1, PRDM14, MYCBPAP, ZSCAN30, KLHL7, TUBA1A, LRRC75A, NRG1, SLC71A3P, SGPL1, ADAM10, AGXT, AGBL1, LY6G5C, ZNF487, ASPA, ZNF750, WTIP, NHLH1, PDE1A, TMPRSS12, PRELP, OGA, BEX1, INMT,
RPS6KA5, CCDC169, GABPB1, NR2E1, ADCYAP1R1, TRIM60, ANKRD36, PRND, SLC17A6, FNBP1L, SGIP1, KAT6B, BAG4, SNAP91, QTRT2, HELB, BPTF, SLC27A1, XAF1, ENOSF1, XKR5, MAGED4B, BACH2, DPF2, SUGT1,
ZNF385D, PPP1R9A, ZEB2, PROSER3, RICTOR, CRYZL1, TIAL1, SLITRK2, SLC5A5, IGF1, WNT3, ESCO2, NUAK1, MFN1, ZNF284, HYAL4, CIAPIN1P, SPTAN1, CHRNB4, CHP2, MATR3, FAM171B, CFDP1, DOCK4, CLIP3,
USP29, MCOLN2, TCAF1, G2E3, CCNB3P1, CLEC4M, TULP4, FAM110B, ADNP, NPM1P17, ZNF121, TMEM270, SYCP3, HMGB1, PGM2L1, MYO6, ACSM2B, PPP2R5E, RPL7P41, HDAC1P2, GPR4, GLYATL1P2, SPINK13, CELF2, CCDC171,
PDZD7, PNLIPRP1, ENC1, ARSG, RAB26, DNAJC10, SPAG11B, ARNT2, ZNF675, ANGPT4, DRC8, ZNF774, SLC35A3, VSTM4, PPIP5K2, DNAL1, SCAI, HSPBAP1, PSMB6, TUBB4A, ATP8B3, PGAP1, SGCB, AP1M1, PTGR3,
TUBE1, CCSAP, RIPPLY3, KBTBD6, SYP, P2RX4, NPIPA8, OSBPL9P4, ORAI2, EMX2, ANKRD36B, BNIP3P28, FAM234B, WASF1, EMC4, EXOC3L4, CDH12P2, USP11, L3MBTL1, BMERB1, ZNF793, POU5F2, ODF2L, VSNL1, SCRT2,
CDH7, SCAPER, PRR27, FAM13A, PABPC1P11, CACNB4, RBFOX2, DNAJC18, CAMK2N1, POLR2J3, SOX11, HNRNPA1P3, TCF4, CA5A, NAT16, GSTT4, NFX1, KALRN, RASAL2, INKA2, ZNF100, SLC30A3, DBF4B, ZNF101, REV3L,
EFR3B, GRIK3, BTBD1, GIPR, GLG1, AKAP6, SLC30A4, CFAP221, SLCO5A1, CFP, ALDH8A1, SSX7, TTPA, KCTD19, EXOSC6, GOLGA6L7, NOVA2, ZNF638, SPRYD4, TNIP3, UGT1A1, CHST12, SLC14A1, GSTT1, CSRNP3,
ZNF610, PTK2, CATSPERG, TRIM69, TCEAL5, INO80C, DNER, COLEC11, KCNV1, ANKS4B, XKR4, BEX2, INPP5B, ZNF8, ADD2, MARCHF3, STXBP1, RBM25, NTRK3, MLLT11, PINLYP, PHLPP2, ELAVL4, STAG3L3, ZNF225,
SHC4, CYP4F11, GJC1, TPGS2, SRGAP2, ZNF665, ARHGAP28, EMX1, HCRTR2, OCIAD2, EFCAB3, KLHL1, SLC35F1, HAUS2, PDP2, S100PBP, MIR1915HG, UNC79, CPE, FABP7, ZNF839P1, KLHL23, HSBP1, PCDHGA1, CCDC112,
MPPED2, MAP3K13, GABRB3, FUT9, TSC22D2, ASIC4, PARP15, RBM28, ASB3, CFAP54, IGDCC3, KYNU, KANSL1, FBN3, MSH5, CATSPERB, ZNF667, TUBGCP4, GPRC5A, FANCD2OS, DCLK1, DPPA3, EPHA7, GET1, NPFFR1,
ZNF785, MN1, SCNN1G, MSRA, TBC1D8, METTL8, TERB2, NANOGP1, GGT6, SCN3B, ATP1B2, EMP2, KIAA1328, CDKAL1, ZNF662, MAP2, CCDC122, PBX1, CPEB1, PRAMEF1, RTN4, SOX4, MASP1, GDPGP1, DLG5,
CELF3, NOX4, ADAM32, PEX26, TMOD2, B3GALT1, HACE1, ZSCAN4, ZNF674, SLITRK1, NXPE3, GTF2IRD2P1, HAUS8, HLA-DQA1, ZNF195, RNFT2, ALG10B, PCDHB16, HELLS, BEST2, MAP6, CDKL5, PPM1K, TLE3, LDLRAD1,
ONECUT3, HYDIN2, ARRDC3, TRABD2A, TMPRSS13, NCKAP5, AKAP14, FAAP24, GABRA3, GPRASP3, ARHGAP8, DMD, GPATCH2, SRCIN1, WNK3, GIGYF1, CYRIA, SERINC5, PPARA, FRMD4A, TSPAN18, NREP, TANC2, GUSBP3, CLEC19A,
CALM1, ZNF253, IFT38, FAM151B, DAAM1, SPIRE2, CYP27C1, CCDC40, FNTA, MC2R, TNRC6B, SYT4, WHAMMP3, IPO5P1, RPS4XP5, STMND1, ZFP37, USP49, KCNE1, EFCAB12, CNPY1, RBM4, SULT1B1, KLK2, ECHDC2,
ASB4, PUM2, STEAP2, NKAIN3, GNAI1, TUBB3, NBEAP1, SYT5, SYN3, RPS5P2, PTPN14, PLPPR1, ANKRD36BP1, KIDINS220, FLVCR1, SNX29P2, PCDHGA6, MROH8, DPYSL2, PPA1, ST8SIA5, MYL10, DNASE1, MORN3, SLC12A2,
FADS1, TNR, KCNK6, METTL6, ARPP21, SLC1A2, MS4A10, GDI1, ST6GAL2, GPR63, SETD7, MAGED1, IDH1, SLC14A2, S100B, ACTG1, NPIPB4, LRRTM4, SBNO1, AMER3, GSTA4, EML6, SULT1A1, PRSS23, LSAMP,
LRRC8E, FZD3, RASGEF1B, MARCKSL1, IFT22, HMGA2, BAZ2B, SPDYE8, TTC28, APPBP2, DMAC2, PGM5P2, ZNF626, CDH19, CDKL1, SCTR, AKT3, ZNF480, ASXL3, CLEC4E, OLA1P3, CORO2B, CRYBB2P1, CTH, TSPYL1,
TMEM210, VASH2, FBXL20, TRIM31, TAF13P2, VNN3P, DAPK2, GTF2H5, SH3GL3, NMNAT2, DRC5, ZNF486, SORBS2, ATG10, TCF23, GRIK2, CASP2, PIN1P1, AFMID, CDC20B, ATL1, CPN2, MUC21, SLC6A15, ZNF431,
CLCN3P1, NEUROD2, R3HDM2, SLC2A11, PTPRO, ZBTB8A, TCERG1, CACNA2D1, FDFT1, PEG10, TMEM130, PTBP2, ATAT1, NELL1, TRA2A, FAM186A, FHDC1, NEDD4L, PHACTR3, SLC4A10, FAM227A, INSL6, BBIP1, SRGAP2C, CBFA2T2,
SORBS1, ARHGAP11B, DPP6, ZNF224, SAMD8, CLVS2, TPTE2P2, H4C3, GADL1, TPRXL, ZNF571, ZNF154, NPHS1, COA1, LRTM1, TOX3, TP53BP1, THUMPD1, BACE1, DCLRE1C, OPA3, LETM1, NOL4, SYT1, ZNF677,
NDUFA3, CDC42BPA, ZBTB25, PAFAH1B3, BCL11B, SIGLEC8, RPL36AP41, USHBP1, PEG3, ZNF451, MMS22L, TRPM1, VPS53, PXYLP1, IL21R, UBE2B, ADGRV1, CHST5, SEPTIN11, CYP51A1, CAPZA1, MSH6, CNOT2, KLF17, SANBR,
ATP6V0D2, CSMD2, SLX4IP, HTR3B, APOA2, RNF125, HECW2, RIMKLB, SAMD7, CNOT9, DYNC1I2, TOR1AIP2, MAPT, BMS1P17, PCDHB1, SYT16, MKRN3, CELF4, CLRN1, PPP1R1C, ZBTB8B, PMCHL2, KRT8P41, ASCC1, NUP42,
USP33, ANKRD20A4P, AEBP2, FSTL5, PDGFC, PXMP4, JAKMIP2, COG8, ZNF557, THAP12P9, SMG1, CDKL3, SKIDA1, ZNF490, NUDT16L2P, ACP6, ARID1A, TTC7B, APOL4, CLCN2, UBXN2A, TMPRSS11A, TEX13C, BNIP3L, GNB5,
MARCKSL1P2, PCDHGA8, A1BG, MAP3K15, LRRC3B, ZNF527, KRT17P7, FFAR2, TMEM212, NSD3, ZC3H11D, KLF2P1, YWHAE, GRIA3, PROM2, ZNF711, MYO5B, MTND4P30, SNAP25, GPHN, NECTIN4, AKR1C1, P2RX7, GLB1L3, IRGQ,
HACD3, GRIP1, WDR73, CPT1C, ZNF493, SYT14, FBXL2, PHC3, SSX1, POU2F3, NOX5, POU3F3, MARCHF4, PTEN, ZMYND8, SENP5, GPX6, ZNF14, ADGRF1, FAM110D, OR1AB1P, TMPRSS3, CSAD, MAGED4, REL,
MARCKS, SIAH3, ZYG11A, PTN, SERTAD4BP, DFFA, ZNF19, SKIL, RPL34P21, LRRC2, C2CD3, ZNF555, SLC1A6, NRCAM, MTF2, NEUROG2, NINL, TMPRSS11B, SDCCAG8, MYORG, PTPRD, YWHAQP5, GRM6, SETBP1, RAI14,
ACADL, GFOD2, PAN3, GPM6B, DLEU1, HUNK, IGSF3, BROX, NOL9, GPR85, ATP6V0A2, TM2D3, ABCB9, TMEM98, FBXO27, MOB1B, ARL3, MAS1, SRSF6, PDE4D, HIF3A, CTTN, ZNF286B, TRIML2, TRUB2,
VSTM1, GPR161, DENND5B, ZNF250, MRLN, CFAP69, ZNF562, PLA2R1, ADRB3, CRISPLD2, ARL4D, PAAF1, DUXAP7, ARHGAP15, RPS2P45, GOLGA6L1, TIPE1, SKA1, ANKRD10, TBX19, ANGPT2, ELOVL6, WDR93, PRR11, KIAA0586,
MEIS2, NBEA, CCDC83, HNRNPA1P54, PGBD2, AASS, UNC80, VWA5B1, CSPG4P12, HTN3, KCNB1, CHRNA7, KIF5A, GAN, MGAT4C, ACOXL, CDH1, GAP43, ZDHHC8BP, ZNF713, TMEM106B, INSR, CADPS, TYRO3, CMSS1,
CYP3A5, DUOX2, WFDC12, MAST1, SBF2, HNRNPA0, ATP1A4, MX2, CTNND2, GRIA1, RGPD5, ZDHHC15, SMAD2, SLC11A2, BRWD1, KMT2A, NDUFAF6, EPHA10, RBM6, PRSS27, ZNF280D, LIPG, DCUN1D3, SCG3, ERVMER34-1,
C5AR2, GGNBP1, AKAP9, HMGCS1, SEMA6A, PNMA2, SHISA2, NDST4, ZNF471, BTNL9, ANKRD13B, ZNF883, DNASE1L3, JPT1, FMO6P, LYRM4, ZFPM2, DLGAP1, ACTB, TEKT2, SNTG1, GDF5-AS1, DOCK7, ZNF814, GLYATL1,
THAP6, NCAN, MARCHF1, SULT4A1, RUFY2, CRPPA, VWA7, ZNF554, ELMOD1, MPPED1, L1CAM, PLXNA3, TTC9B, NPAP1, GPLD1, SLFN12L, GABBR2, NAIP, LCOR, FAM106A, PPIAL4G, TUBB2A, AMN1, TOGARAM2, SFXN1,
KCNJ6, ZFYVE16, ZNF114, CYB561A3, FMR1, CEP78, ZNF736, ALG11, CTTNBP2NL, SLC30A2, BEAN1, TUT4, NAV1, ASAP2, MGAT4EP, LRRC57, WFDC1, SCD5, HNRNPDL, AP1S3, HP1BP3, KATNBL1, PKD1L2, SRSF12, GLYATL1P1,
ZNF829, CCDC27, TMEM35A, VIRMA, NARF, UBTFL11, WIPF3, FARP1, ATXN3, KAZN, CCDC90B, DCAF16, FAM47E, ISLR2, CEP152, SLC52A1, PPP1CB, ZNF26, LRRC49, GNG3, MTAP, ITK, FGF5, POLN, HYDIN,
PLLP, G6PC1, OR10V3P, DUSP12, HTRA4, LECT2, RNF222, CLVS1, TPTEP1, NKAIN1, KIN, ZNF441, RAB3D, ANP32E, MED17, SCRG1, TFAP2C, NR1I3, LGSN, TSPAN19, PTPN3, FAXC, ZNF738, FADS6, ZNF382,
FER1L5, ZNF273, RNF182, ZNF124, FEZ1, SRP9, KLHL28, HYPK, EFNA5, RB1CC1, WDR62, FLRT2, ZNF566, PLA2G7, TSC1, C4BPA, HMGN1P14, RUNX1T1, NLGN1, IFT81, KCNN3, EFCAB6, ABCC9, TCEANC2, RHD,
CEP170, DEPDC4, EHMT1, ARL17A, RSL24D1P3, METTL2B, ZNF333, ZNF826P, PDE1C, DDX4, PTCHD1, HERC2P8, SEMA6D, HLA-V, TAC4, CALM2, FBXW12, CLASP2, MC5R, LHX2, IGF2BP1, SAR1B, CNTNAP5, TMEM78, SLC35E3,
OPRM1, ZNF850, CSNK1E, ELOC, PCNX4, CMC2, ZNF462, TBCK, LIMCH1, CEP43, ZIK1P1, H2BC15, DYNLL1, NEUROD1, ZNF99, RYR3, CCL28, MSMO1, PHACTR1, GK5, TRPM4, RSBN1L, MRPL42, STMN1, TSPAN10,
BCL2L14, ZNF268, PUS7L, DHX36, CREG2, FAM163A, DNAH10OS, DNAJC24, NEDD4, ADAMTSL3, EFCAB5, GTF2IRD2B, STXBP4, SMIM18, MDM4, RASEF, CORIN, ZNF43, KMT2E, TBC1D8B, TMEM41B, HDAC2, CATIP, LRRC55, TTC3,
SLC24A4, TMEM236, PLEKHA1, AP3B2, MR1, SRGAP2B, KIF21A, ZNF445, EPHB1, DCHS1, DNAAF6, SVOP, C4BPB, SLC35D4, ZBTB43, DCC, RPAP2, ALDH7A1, THAP5, BCDIN3D, HNF4G, MIXL1, ZNF429, FCSK, PLXNA2,
FCRL5, ARGFXP2, MARCHF6, SFXN5, TCAF2, TRIM2, WDR47, TRIM73, MYH11, PNLIPP1, SPC24, TMEM33, MRPS7, EFCAB10, CHD7, R3HDML, NPAP1P3, NLGN3, VTI1A, IRAK1BP1, TRIM72, UGT1A7, SAR1A, AGO3, SPAG9,
KLRC1, GTF2IP7, RBBP4, PRRG3, FXYD6, ANKLE1, LRCH3, TTLL5, CECR2, SERPINB11, LINC00598, SEMA3A, TACC2, TBCAP2, SERPINA10, LHX9, SLC47A1, AP5S1, CDK5R1, CYB5R4, GMCL2, SRGAP1, MPV17L, DMAC1P1, ACTR1A,
CEP41, TRIM65, TEX9, NEO1, ZNF530, AKR1B10P2, ENAH, PPARGC1B, BEND2, MAGI2, THSD7A, GRIA2, TMEM213, MORC4, FAM111B, CIBAR1P2, GALR1, TRPM3, SVBP, RND3, ZNF714, OFCC1, SLC4A8, PLPP2, MMP16,
RSF1, TNFRSF19, SHCBP1L, APOC1P1, RBFOX3, STPG1, ZNF532, ANKRD40, KIAA2012, REXO1L1P, RPS20P15, MAB21L3, CNGB1, MYT1, TLCD2, FAM180B, ARID2, RAP2B, RPS6KL1, MEX3D, MAGED2, ASB18, CLCP1, ZNF83, SLC36A3,
IGFL2, RPAIN, KCNQ2, PTPN4, NDUFA5P11, ATP8A2P3, MCM10, HMGB1P39, RAD51D, ATP5MGL, CYSLTR1, POTEI, CNR1, NUP43, AACS, ZNF483, GLI3, HSD17B2, PCDH9, GYG2P1, FAM78B, SLC13A5, PLA2G4D, APC, MTCL3,
GINS3, SMIM8, PPM1N, MYEF2, ABAT, OTUD6A, CACNA1G, PCBD2, VPS37B, OPCML, LDAF1, GDAP1L1, CRACR2A, ACTG1P9, LANCL3, LRRC37A2, MCM8, ADAM5, BTF3P12, ARID4A, FRK, ADAMTS16, SHTN1, MEIOC, ZNF649,
NPTX1, SZT2, TMPRSS11D, MOGAT3, PER2, PTPRVP, STK33P1, DGKB, SMC3, PELI2, CD300LD, ATCAY, LARGE1, UGGT2, TMEM169, ZC2HC1A, NCMAP, JPH4, ICA1L, TECRL, LMO3, ZNF419, RPL30P11, PIAS2, MRPL49P1,
HDAC9, PJA2, USP22, MAGEB10, PALMD, ZBTB37, BTF3L4, SLC19A3, ACOT11, CCDC180, SPINK9, NDUFB5P1, VEZT, ORC4, STMN2, KNTC1, ATF7IP, SCIN, KIF1B, TMEM108, TMEM256P2, GAREM2, TERF1, PGBD4, STK33,
NKAIN4, KCNQ3, WTAP, SPATA17, MINAR2, EIF3EP2, ATP10B, FRMPD2, ALG9, SLC44A5, IGSF21, LHFPL5, SULT1C5P, ELAPOR1, CCDC88A, ASTN2, PLEKHA5, DSCAM, NIT1, SLC25A45, ANXA13, TGM5, KCNJ14, DNAJB7, EPB41L4A,
TSPAN5, TBR1, IYD, B4GALNT1, PAFAH1B2, MYOM3, POTEC, RGR, HAMP, CA5B, INTU, LRRIQ1, MIPOL1, LZTS1, BDKRB1, SPMIP8, SHANK2, STRC, PSMD12, MIOX, PCLO, ANK3, MEIS3, ZNF506, PLEKHD1,
LCLAT1, ZNF528, PKD2L2, SUZ12P1, TIGD1, SULT1E1, LILRB4, WSB1, ANKS1B, ZNF285, CLLU1, RXYLT1, SMIM7, AP4S1, XPR1, PEDS1, LDHC, CENPI, ST8SIA1, MEFV, ZFP30, RBPJ, GLRA3, WDR31, ANKRD36BP2,
BRD3, RAB3A, TCEAL7, C2orf92, NANOS1, PAX6, IKZF3, TTC6, KHDC1, CCDC144BP, CABP1, PAXBP1, REEP2, CTTNBP2, RTN1, KIF1A, PDS5B, CLEC17A, ZNF587, MTO1, BICD1, FBXO16, SPATA2P1, FABP2, DNAH2,
ZNF544, SEPTIN14P4, GPR21, CTCFL, FBXO21, SLC17A7, ZNF791, KLC3, USP3, ZNF556, FAM221A, SLC2A5, ACVR2A, ZNF385C, SENP7, GNRHR2, KLRD1, ZNF812P, CSMD3, WDPCP, PHLDB1, CPEB4, ZC3H8, ALG14, CDCA3,
DPY19L3, MEF2C, TVP23A, MTCYBP21, BSND, NUDT3, LRRC37A5P, NF2, MYCN, FCF1, IRF2BPL, HCN1, TLCD3B, SHISA9, ARHGAP21, KLK11, IARS2P1, GPALPP1, PPP1R17, PPP5D1P, MORF4L1, PLIN5, RPL21P122, POU2AF1, TIA1,
MYT1L, PRDM5, CCDC77, ATRX, PATJ, KCNH8, LRRC37B, SSTR2, COX18, BASP1, PFN2, KCNK10, DENND2A, PCNX2, SEC14L6, NFASC, SET, CHAF1B, NHSL1, PAPOLA, PCDH11X, ZNF682, REEP1, CACNA1A, CCSER1,
CNTNAP3B, AKR1B15, CHL1, CRB1, GTF2IRD2, ACOT7, NOL4L, FSIP2, SFXN2, TMC2, NOPCHAP1, PRELID3A, ARL10, BLOC1S6, WDR12, GRM3, CEP89, SYT12, NAA15, FAM149A, RDH13, DUSP19, BRD8, ZNF611, LMNTD1,
KIAA1549L, GAREM1, SFRP1, CSRP2, ADH7, OR7A5, TMEM154, EIF5AP2, TAF8, HERC2, GNAI3, PRRC2B, KLLN, GPR12, SGO1P1, PPFIA2, PPP2R3A, PCDHA10, SRRM4, ASTN1, RO60, ST8SIA2, FFAR4, ZNF835, DNMT3A,
IAH1, PRPF39, KRTAP3-1, KCNJ5, FTLP6, UPF3A, NAV3, USP9YP21, NXNL2, SETMAR, LUC7L3, FCRL2, L2HGDH, TENM4, ATP8A2, ATP9A, CNTNAP2, ZNF519, CDHR3, CPLX4, RPL31P52, ZNF704, NUPR1, RC3H1, SSX5,
NFIB, GPM6A, CCDC125, EML1, ZFP42, KCNT2, H3-3B, SLC38A1, MCOLN3, TPH2, DCAKD, KPNA5, HAP1, VGLL3, LLPH, LRRC74BNL, ITIH1, CFAP74, HES2, FCRL1, ZNF300, ROBO2, DNM3, SSBP2, ZNF962P,
DACT3, ARK2C, PTGIS, AKR7L, DST, PCDHA4, AOX2P, ROBO1, ZDHHC13, MS4A2, PRKY, FTO, SYNE4, TUBAP1, IGSF9, TIAM2, LRRC1, YIPF4, MCF2L2, PTPRZ1, GPR22, VSX1, TBL1XR1, RGMA, SLC34A2,
ABI2, XRCC2, BCORP1, SPATA21, MAPK6, EZR, ORC6, PTGIR, CLN5, PHLDA1, TRMT9B, CYP46A1, CD22, OR11A1, NYAP2, ZNF200, MOBP, KLKP1, TMPRSS2, FAM169BP, DCAF13P2, ACTL6B, CNR2, IGF1R, CD24,
CDH13, EYA1, MPLKIP, RPS20P33, TBC1D24, GCM1, SCLY, ANKRD44, PCDH11Y, APLP1, YAF2, SLC16A10, NSG2, TRPM8, ZFHX4, EFNB2, DOK6, TPCN2, KSR2, ZNF28, KIAA0232, AKAP12, SBK1, VANGL2, SEPTIN4,
SEZ6, IGFL4, CAP2, ZNF264, GCNT3, HTN1, FGF13, OPRD1, F2RL3, CENPM, CRLF3, LY9, KCNH7, CFL1P1, P2RX5-TAX1BP3, NME7, INIP, PCDHA9, ZNF517, RNF24, RAX2, DCUN1D4, AUTS2, NFIX, FOXG1,
NIFKP4, TRPV3, ZNF670-ZNF695, SCG5, TIMM50, ZNF470, GPR137C, WDR19, TAGLN3, MUC15, CEP95, GARNL3, TLK1, ADGRB3, CCN5, ZNF542P, GUCY1A2, IP6K2, CYP4F62P, LRRD1, RRP15, RGSL1, CERS5, PPP2R2B, NFIA,
NOS2P3, NEXMIF, MAPK1IP1L, FMO5, STH, IZUMO2, BEX3, DMRTA2, ATP5F1AP10, CD200, HMGB1P8, RANBP17, PPIAP20, SUMO1, WSB2, FAM76A, CYP21A1P, SOX5, LRRC37BP1, SHOX, SLC5A12, DIXDC1, ABRACL, B3GAT1, RPLP0P2,
SYNE2, NWD1, POLR1A, CAND1, UBE2W, EPC1, PLEKHA3, FRRS1L, ASZ1, ZNF891, LGI1, ZNF695, SH3GL2, CSF2RA, AFDN, GARRE1, MLLT3, CREB5, SCN3A, DCX, IL23R, ZNF414, PHYHIPL, CENPL, RTKN2,
TMEM182, PPP3CA, TMEM192, CAPRIN2, SEMA5B, CLASP1, PIK3R3, PCDHB11, KIAA0408, ARID1B, CSTPP1, MROH7, PSMD10P2, NLRP11, TBC1D32, RALYL, SPIB, RPL21P135, STAP2, MTCL2, ESR2, SLC24A2, DYNLT1, KIF3A, TRIM4,
LRP12, KCNC4, TPD52L1, ZPBP2, KIF6, MYO3B, STARD9, KCNH5, FGF18, RPL23AP66, TMEM67, ANKRD12, PODNL1, ASRGL1, TCEANC, SLC43A2, ARGLU1, OR1J1, SLC37A3, SDR16C6P, SH2D3A, DENND2C, IQANK1, ADH4, TBC1D1,
CBX1P3, FGF12, TOB1, LRIG2, ABCA17P, DYNC1I1, DNAAF1, MYO9A, PLPP5, SFT2D3, NPY, HYKK, RPL23AP94, SFT2D2, MITD1, CFAP92, DNAH3, TAS2R4, CECR7, SUCLG2P4, SLC27A5, PHF21B, FAM228B, ETNK1, CA6,
AICDA, IRGM, PPEF1, DMBX1, LYSMD1, ACVR2B, POFUT3, REPS2, GOLGA2P11, ZNF326, ELAVL2, FAM13C, EFHC1, MGA, CDH6, LRCH2, CCDC80, GRK4, METTL22, USP32P1, SYNJ2BP, RUFY3, FOXL2NB, SLC7A9, CA12,
NAPG, CYP2C9, LRRC10, TMEM41A, TMEM184A, SPATS2, ZFP64, NDUFB10P2, GALNTL5, FAM197Y7, ZNF397, NDUFA9P1, SACK1C, TCTN1, DENND1A, SMAD9, ZNHIT3, SPAAR, CARM1LP, NDUFA6, LEMD1, SSBP3, AGBL4, FEZF2, RIC8B,
TMPRSS7, SSX3, SCUBE1, TVP23BP1, EIF4E, RILPL1, GNAO1, ZNF430, CYP1A2, KREMEN1, FUT2BP, CNTN2, HLA-L, ZNF426, TEX35, SYNC, MYH10, SH2D6, ST18, DNAH11, CHRM5, AK9, MAP1B, CBX5, ITGB8,
SNCA, HERC4, PDE4C, FAM117B, KLHL24, HEY1, RD3, UBN2, MAPK10, TRO, SNX27, TUBB2B, SPATA33, UCHL1, ADCY2, CLEC3A, SLC22A25, NUP37, SLC7A14, CDR1, CCDC144A, RFTN1P1, AS3MT, HOXB13, SCN2A,
LETM2, ZKSCAN1, KIF3C, HCAR1, FOXI3, TRAPPC3L, BCAS4, TTYH1, ZNF117, PDE6B, SLC29A4, MTSS1, CACNA1B, KLF7, APELA, RDH16, PRKCA, DISP3, EFCAB11, FAT3, PSIP1, PTGR2, ZNF781, LYG2, CELA3B,
CCND2, DUOX1, PEAK1, FSD1L, HEATR4, TRAPPC2, FBXO15, C8orf34, CATSPER2, KIR3DX1, SYT11, TRIM13, UNC13C, DPF1, SCHIP1, CCDC38, COMMD4, GPC2, RRN3P1, PAK5, DRC3, HSPA4L, ZC3H4, MOK, STRN3,
C1QTNF6, THRAP3, CELSR2, NSG1, PRDM9, FGF8, ERCC4, H2BC26, CACNA1E, MACROD2, ACSF3, DYNAP, PDE10A, IQCF3, GPI, AGO1, ANKRD20A19P, CEP76, ZNF74, CTNNA2, POLE, LPAL2, COX7B2, ACSM2A, PDCD6IPP2,
CDON, ITSN1, TINAGL1, NEUROD4, FMNL2, ERV3-1, LRP8, TMPO, ZNF440, DYNC1H1, GNG4, NELL2, GCSAML, FABP5, SCUBE3, ANKEF1, SFPQ, SEPTIN3, ZIM2, CFAP251, SGSM1, ZNF969P, CSNK1A1, UVSSA, CDH2,
SDC3, CYP4F8, PPM1E, POTEH, KIAA0319, KCNA7, FOXK1, HSD11B1L, BNIP3P37, CNKSR3, NHLH2, TRIM36, MBD5, SPACA3, APBA1, CNKSR2, DGKA, SEZ6L, ZNF624, PATE4, DNM1P51, SPATA6L, SORCS1, ARID4B, LYRM7,
POC1B, ZNF549, UBXN2B, ATP9B, RPP14, LIN7C, LSM12, ELAVL3, PDGFA, SCD, PRR4, ENO2, UEVLD, STK3, PDE4DIP, CPAMD8, NT5DC3, CACNG8, NRDE2, TSLIG3C, OPHN1, AMD1P4, YEATS2, KMT2C, DLG2,
GPATCH2L, DOP1B, STMN4, MCPH1, STRBP, SPATA7, ZMYM2, ANAPC15, RPS3AP46, ALPK1, ZNF766, CNOT7, ARIH1, KIF5C, PDE11A, PAK4, CCT6A3P, NSUN6, SYTL2, ST3GAL2, TMPRSS11BNL, SLA, ACSL6, CLN3, NKTR,
CTSLP2, EYS, PTRH1, TMEM45A, EPHA4, FANCD2, TTC39C, TAFA5, LONP2, RPGRIP1L, ARHGEF9, BCL11A, FGD4, PDE6A, GDPD1, TFPI, ZNF233, NCOA6, ANK2, CELF5, ZNF91, SULT1C4, CHD9, GAPDHP66, KASH5,
DAB1, CEP97, GDAP1, CADM1, PRDX2, SYAP1, ZNF583, RNF150, EYA3, KMO, RPS15A, EIF4G3, DMAC2L, SOX12, NUP155, PDE12

Gene list: FETAL BRAIN CORTEX
